GO term: angiotensin type I receptor activity
Species: Homo sapiens
Database: Gene Ontology annotations
Description: An angiotensin receptor activity that acts via Gq-mediated activation of phospholipase C followed by phosphoinositide hydrolysis and Ca2+ signaling, and may act via additional signaling mechanisms.
Identifier: GO:0001596
Synonyms: PLC-activating angiotensin receptor activity
Parent terms: is a angiotensin receptor activity
Aspect: molecular function
Evidence codes: IBA biological aspect of ancestor; IDA direct assay; IPI physical interaction

Genes annotated directly (1):
- AGTR1 (angiotensin II receptor type 1): enables, IDA PMID:10993080; IPI with AGT PMID:1378723; IDA PMID:15611106; IDA PMID:25913193; 5 more
